Gene set: GOMF_HISTONE_DEUBIQUITINASE_ACTIVITY
Species: Homo sapiens
Database: MSigDB 2026.2.Hs, GO molecular function
Description: histone deubiquitinase activity
Exact source: GO:0140934

Members (9):
MYSM1, USP16, BAP1, USP22, USP7, USP3, USP49, USP51, USP36
